Organism: Homo sapiens
Source: Rat Genome Database disease ontology annotations
Evidence codes: IAGP association of genotype and phenotype

Genes annotated directly (1):
- GNAQ (G protein subunit alpha q): IAGP from ClinVar PMID:23656586

Disease: meibomian cyst
A blepharitis that is characterized as a cyst in the eyelid that is caused by inflammation of a blocked meibomian gland, usually on the upper eyelid.
Identifier: DOID:9903
Synonyms: chalazia; chalazion; meibomian gland lipogranuloma
Parent terms: is a Cysts; is a blepharitis
